hsa-miR-205
Homo sapiens, miRecords validated targets

Validated targets (7):
- MED1 (mediator complex subunit 1): PMID 20065103
- VEGFA (vascular endothelial growth factor A): PMID 18320040, 19238171
- ZEB1 (zinc finger E-box binding homeobox 1): PMID 18376396
- INPPL1 (inositol polyphosphate phosphatase like 1): PMID 19033458
- PRKCE (protein kinase C epsilon): PMID 19244118
- ERBB3 (erb-b2 receptor tyrosine kinase 3): PMID 19238171, 19276373
- ZEB2 (zinc finger E-box binding homeobox 2): PMID 18376396, 19244118
